Set: modulation by host of viral process
Species: Homo sapiens
Database: Harmonizome dataset GO Biological Process Annotations 2023
Description: A process in which a host organism modulates the frequency, rate or extent of any of a process being mediated by a virus with which it is infected. (Gene Ontology, GO_0044788)
Link: http://amigo.geneontology.org/amigo/term/GO_0044788
Set type: biological process
Association: gene-biological process associations from curated gene annotations
Measurement: association by literature curation

Genes (23):
- ZDHHC20 (zDHHC palmitoyltransferase 20)
- IGF2R (insulin like growth factor 2 receptor)
- PPIB (peptidylprolyl isomerase B)
- CAV2 (caveolin 2)
- NUCKS1 (nuclear casein kinase and cyclin dependent kinase substrate 1)
- PITX3 (paired like homeodomain 3)
- EEA1 (early endosome antigen 1)
- CDC42 (cell division cycle 42)
- ZDHHC8 (zDHHC palmitoyltransferase 8)
- CFL1 (cofilin 1)
- RAB29 (RAB29, member RAS oncogene family)
- PI4KA (phosphatidylinositol 4-kinase alpha)
- ROCK2 (Rho associated coiled-coil containing protein kinase 2)
- ZDHHC9 (zDHHC palmitoyltransferase 9)
- KRT17 (keratin 17)
- PAIP1 (poly(A) binding protein interacting protein 1)
- LTF (lactotransferrin)
- FASN (fatty acid synthase)
- IFI27 (interferon alpha inducible protein 27)
- RAB5A (RAB5A, member RAS oncogene family)
- ZNF502 (zinc finger protein 502)
- PIK3C2G (phosphatidylinositol-4-phosphate 3-kinase catalytic subunit type 2 gamma)
- APOE (apolipoprotein E)
